Transcription factor: POU5F2 (POU domain class 5, transcription factor 2)
Species: Homo sapiens
Database: ChEA3 tissue library, osteoblast
Content: genes co-expressed with the factor in samples of this tissue

Co-expressed genes (300):
ZNF442, LHFPL5, DIP2C-AS1, SLC1A6, RP11-320P11.1, RP11-453N18.1, PPEF2, RP1-27C22.1, H1-5, GPR137C, AP3B2, DELEC1, DNAH7, TIGD1, VNN3P, SLC25A47P1, PLCG2, AC005086.3, MAPK9, AP000769.1, RIMBP3C, TRAPPC2P2, NFU1P2, EIF4E2P1, RPS3AP42,
AP000857.2, CHCHD4P5, ADAM32, RP11-81B10.2, HMGB1P23, OR3D1P, PLLP, RPS26P5, AC083875.2, CTB-20D2.1, H2AC21, AC004945.1, RP11-277I20.2, TMEM14EP, RP11-21M7.2, CIAO2AP1, RP11-170N16.2, MTRNR2L10, AL358113.1, CTD-2008O4.1, H2AC4, CTB-159G17.4, OMG, AC093084.1, TRAPPC3L,
HSBP1P1, RP11-9J18.1, TAS2R30, H4C4, RP11-384L8.2, RP11-176H8.1, SMG1P3, RP11-393I2.2, RP11-673D15.7, PCDHGB8P, HLA-DPB2, RAB37, MARK2P8, KCNJ13, ELOBP4, NXNL2, ARHGAP15, H2BC13, SHOC1, RSU1P3, RP11-226E21.4, ZNF490, RP4-777G9.1, H1-4, H2BC15,
STON2, RP1-34B20.21, AC000367.1, NIP7P3, HLA-Z, RP11-410C4.2, SNRPGP18, PRR13P1, H2BC10, H2AC17, H2BC3, RP1-102G20.4, RP11-430H12.2, RP11-5N19.3, AC016549.1, RP11-3K24.3, B4GALNT2, ELOA3P, RP11-19G24.2, ANAPC10P1, IL7, ZNF557, ANKRD30BL, FAM133CP, H4C3,
SERPINA10, H4C5, RPL36AP48, H2AC14, RP11-484L7.2, USH2A, ZNF460, APOBEC4, PHB1P2, ANKRD20A19P, H4C6, FMO3, SLCO4C1, ANKRD36C, GCSAML, MTRNR2L13, KIAA0825, B3GAT1, ICA1L, TAS2R9, RTL1, UHRF2P1, MTRNR2L1, RP11-272L13.4, H4C16,
ILF2P1, RP11-180I4.1, RP11-475D10.5, MTRNR2L12, RP11-144O23.22, OR12D3, RP11-795J1.2, RPL21P23, RPS16P5, RP11-768G7.1, AC069063.2, GPR22, TNPO1P1, SPATA31G1, DYNAP, SMG1P1, GTF2IP7, RP11-467I20.4, RP11-454F8.2, MKRN5P, H2AC12, RP11-182I10.2, BLID, RP11-124L9.1, RALGAPA1P1,
RP11-532F6.2, GNG10P1, RP11-1J11.1, RP11-613M10.8, MEGF11, AC007327.6, KATNBL1P2, ZSWIM1, ZNF451, ERVFRD-1, EVI2A, ASPA, BMS1P22, RP11-201O14.1, CTC-527H23.1, ZBTB20, RP11-162A12.3, H4C2, COX6CP14, OFD1P17, KCND2, DDX3P2, CYP46A1, MTRNR2L8, RP11-157K17.5,
RP11-252A24.2, RP11-420B22.2, RPS4XP5, RPL18P10, SNX2P2, AC096921.2, ZNF141, ERVW-1, CEP295NL, RP11-646I6.3, GDAP2, POU5F1P5, ZNF415P1, RP11-98J23.1, H2BC4, RP11-386I23.1, AP004290.1, MRPS21P7, RP11-666A8.11, ZNF717, KLHL24, SFT2D2, DNM1P51, RP11-211A18.1, PPP1R17,
H2AC20, ANKRD44, CCDC171, ATP8A2P2, MS4A6A, KRT18P12, H2AC13, AC004076.9, MTCYBP32, H2AC15, RP11-43D4.2, RP11-603K19.1, GPR18, APLF, RP11-2J18.1, H3C10, SPATA6L, ZNF121, RP11-749H20.3, DYNC2H1, PNPT1P1, TAS2R64P, PCCA, LECT2, POMK,
DAOA, TNRC6B, TOR1AIP2, CCDC169, ADGB, H3C3, RP11-193I22.2, HSPD1P11, DUTP7, NRSN1, OR7E2P, CTA-298G8.2, RP11-8L18.3, AC092881.1, NOTCH2NLA, PRDX2P3, TCP11L2, CTD-2017C7.3, PHF3, TTC34, FCRL5, GGNBP1, RP13-461N9.2, ANGPTL3, HNRNPA1P29,
CTD-2375G15.1, RP11-613H2.1, LONRF2P1, MAGI2, B3GALNT1P1, RP5-916O11.3, OR7E13P, FAM204CP, DDX18P5, RP11-767L7.2, RPSAP57, CCDC7, EFCAB12, RP4-728D4.3, ACSM5, KANSL1L, RP11-424M22.1, SUMO2P14, BAZ2B, RP11-272L13.2, PSAPL1, RP11-317B17.4, AC006355.3, TBL1XR1, H3C11,
SMAD2, USP3, AC013286.1, LRIG2, UBE2FP2, EML2, SUMO2P8, CFAP69, RP11-208G20.3, HIPK3, RP11-475E11.2, RP1-37M3.8, CD6, H2AC7, ZNF426, TBC1D32, PRDM5, ATL3, AC003989.3, VPS13C, LINGO3, H2BC7, ACSM3, RLIMP1, MTND4P32
